VB3(WBbt:0004639)
Caenorhabditis elegans, WormEnrichr library Anatomic Associations WormBase 2018

Set type: genes associated with an anatomical structure

Genes (11):
- unc-6 (Netrin unc-6)
- pag-3 (Zinc finger protein GFI1 homolog pag-3)
- dbl-1 (Protein dbl-1)
- bnc-1 (Basonuclin zinc finger protein homolog)
- cfi-1 (AT-rich interactive domain-containing protein cfi-1)
- cho-1 (High-affinity choline transporter 1)
- exc-7 (RRM domain-containing protein)
- unc-17 (Vesicular acetylcholine transporter unc-17)
- del-1 (Amiloride-sensitive sodium channel subunit alpha;Degenerin del-1)
- ace-2 (Carboxylic ester hydrolase)
- ceh-12 (Homeobox domain-containing protein;Homeobox protein ceh-12)
